Organism: Candida albicans SC5314
Source: Gene Ontology annotations
Aspect: molecular function
Evidence codes: ISM sequence model

Genes annotated directly (1):
- tR(CCG)1 (tRNA-Arg): enables, ISM PMID:9023104

GO term: CGG codon-amino acid adaptor activity
A triplet codon-amino acid adaptor activity that recognizes a CGG codon.
Identifier: GO:0033432
Parent terms: is a triplet codon-amino acid adaptor activity
